Organism: Xenopus tropicalis
Source: Alliance of Genome Resources disease annotations
Evidence codes: IEA electronic annotation

Associated genes (1):
- mks1: implicated via orthology, IEA based on MKS1 (Hsa)

Disease: Meckel syndrome 1
A Meckel syndrome that has material basis in an autosomal recessive mutation of the MKS1 gene on chromosome 17q22.
Identifier: DOID:0070115
Synonyms: dysencephalia splachnocystica; dysencephalia splanchnocystica; Gruber syndrome; Meckel-Gruber syndrome, type 1; Meckel syndrome type 1; Meckel syndrome type1
Parent terms: is a Meckel syndrome; is a polycystic kidney disease; is a Encephalocele; is a Ciliary Motility Disorders
